perineurium
Drosophila melanogaster, FlyEnrichr library Anatomy GeneRIF

Set type: genes linked to the term through PubMed papers that mention both

Genes (10):
- vn (vein)
- beat-Ia (beaten path Ia)
- myo (myoglianin)
- so (sine oculis)
- drpr (draper)
- Sidpn (similar to Deadpan)
- Inx3 (Innexin 3)
- InR (Insulin-like receptor)
- kcc (kazachoc)
- GlyRS (Glycyl-tRNA synthetase)
